GO term: pyrimidine-specific mismatch base pair DNA N-glycosylase activity
Species: Escherichia coli K-12
Database: Gene Ontology annotations
Description: Catalysis of the removal of mismatched pyrimidine bases in DNA. Enzymes with this activity recognize and remove pyrimidines present in mismatches by cleaving the N-C1' glycosidic bond between the target damaged DNA base and the deoxyribose sugar. The reaction releases a free base and leaves an apyrimidinic (AP) site.
Identifier: GO:0008263
Synonyms: G/T-mismatch-specific thymine-DNA glycosylase activity
Parent terms: is a mismatch base pair DNA N-glycosylase activity
Aspect: molecular function
Evidence codes: IBA biological aspect of ancestor; IDA direct assay; IEA electronic annotation

Genes annotated directly (1):
- mug (stationary phase mismatch/uracil DNA glycosylase): enables, IDA PMID:8878487; IBA; IEA
